Organism: Homo sapiens
Source: Gene Ontology annotations
Aspect: molecular function
Evidence codes: IBA biological aspect of ancestor; IDA direct assay

Genes annotated directly (1):
- AOC1: enables, IDA PMID:12072962; IDA PMID:16846222; IDA PMID:8144586; IDA PMID:9399025; 1 more

GO term: diamine oxidase activity
Catalysis of the reaction: a diamine + H2O + O2 = a monoamine + NH4+ + H2O2.
Identifier: GO:0052597
Synonyms: diamine:oxygen oxidoreductase (deaminating) activity
Parent terms: is a oxidoreductase activity, acting on the CH-NH2 group of donors, oxygen as acceptor
Child terms with annotated genes: putrescine oxidase activity (1); histamine oxidase activity (1)
